Organism: Arabidopsis thaliana
Source: Gene Ontology annotations
Aspect: biological process
Evidence codes: IBA biological aspect of ancestor; IEA electronic annotation; IGI genetic interaction; IMP mutant phenotype; NAS non-traceable author statement; TAS traceable author statement

Genes annotated directly (37):
- AGT (alanine:glyoxylate aminotransferase): acts upstream of or within, NAS PMID:11309139
- AT1G14450 (NADH dehydrogenase (ubiquinone)s): acts upstream of or within, TAS PMID:16407270
- AT1G49140 (NADH dehydrogenase ubiquinone 1 beta subcomplex subunit 10-B-like protein (Complex I subunit NDUFS6)): acts upstream of or within, TAS PMID:16407270
- AT1G67350 (NADH-ubiquinone oxidoreductase): acts upstream of or within, TAS PMID:16407270
- AT1G79870 (D-isomer specific 2-hydroxyacid dehydrogenase family protein): involved in, IEA
- AT1G80380 (P-loop containing nucleoside triphosphate hydrolases superfamily protein): acts upstream of or within, IMP PMID:15980259 | involved in, IBA
- AT2G02050 (NADH-ubiquinone oxidoreductase B18 subunit): acts upstream of or within, TAS PMID:16407270
- AT2G27730 (copper ion binding protein): acts upstream of or within, TAS PMID:16407270
- AT2G31490 (neuronal acetylcholine receptor subunit alpha-5): acts upstream of or within, TAS PMID:16407270
- AT2G33220 (GRIM-19 protein): acts upstream of or within, TAS PMID:16407270
- AT2G45630 (D-isomer specific 2-hydroxyacid dehydrogenase family protein): involved in, IEA
- AT2G47690 (NADH-ubiquinone oxidoreductase-like protein): acts upstream of or within, TAS PMID:16407270
- AT3G18410 (NADH dehydrogenase ubiquinone 1 beta subcomplex subunit 10-B-like protein (Complex I subunit NDUFS6)): acts upstream of or within, TAS PMID:16407270
- AT4G00585 (uncharacterized protein): acts upstream of or within, TAS PMID:16407270
- AT4G16450 (NADH-ubiquinone oxidoreductase): acts upstream of or within, TAS PMID:16407270
- AT4G17360 (Formyl transferase): acts upstream of or within, IMP PMID:18628352 | involved in, IEA
- AT5G47435 (formyltetrahydrofolate deformylase): acts upstream of or within, IMP PMID:18628352 | involved in, IEA
- AT5G52840 (NADH-ubiquinone oxidoreductase-like protein): acts upstream of or within, TAS PMID:16407270
- AT5G60335 (hydroxyacyl-thioester dehydratase type-like protein): acts upstream of or within, IMP PMID:28202596
- CIB22 (LYR family of Fe/S cluster biogenesis protein): acts upstream of or within, TAS PMID:16407270
- D2HGDH (FAD-linked oxidases family protein): acts upstream of or within, IGI with SHM1 PMID:23551974
- DFC (DHFS-FPGS homolog C): acts upstream of or within, IMP PMID:23129207
- EMB1467 (NADH-ubiquinone dehydrogenase): acts upstream of or within, TAS PMID:16407270
- GAMMA CA1 (gamma carbonic anhydrase 1): acts upstream of or within, TAS PMID:16407270 | involved in, IEA
- GAMMA CA2 (gamma carbonic anhydrase 2): acts upstream of or within, TAS PMID:16407270 | involved in, IEA
- GAMMA CA3 (gamma carbonic anhydrase 3): acts upstream of or within, TAS PMID:16407270 | involved in, IEA
- GAMMA CAL1 (gamma carbonic anhydrase like 1): acts upstream of or within, TAS PMID:16407270 | involved in, IEA
- GAMMA CAL2 (gamma carbonic anhydrase-like 2): acts upstream of or within, TAS PMID:16407270 | involved in, IEA
- GGT1: acts upstream of or within, TAS PMID:12529529
- GLU1 (glutamate synthase 1): acts upstream of or within, IMP PMID:19223513; TAS PMID:9596633
- HPR (hydroxypyruvate reductase): acts upstream of or within, TAS PMID:9177031
- HPR3 (D-isomer specific 2-hydroxyacid dehydrogenase family protein): acts upstream of or within, IMP PMID:21205613 | involved in, IEA
- LrgB (uncharacterized protein): involved in, IMP PMID:23382251
- MEE4 (GRIM-19 protein): acts upstream of or within, TAS PMID:16407270
- PEX10 (peroxin 10): acts upstream of or within, IMP PMID:17215364
- PUMP1 (plant uncoupling mitochondrial protein 1): acts upstream of or within, IMP PMID:17148605
- SHM1 (serine transhydroxymethyltransferase 1): acts upstream of or within, IMP PMID:17400706 | involved in, IMP PMID:16339799

Further genes annotated to more specific terms (3):
- GOX1 (Aldolase-type TIM barrel family protein)
- GOX2 (Aldolase-type TIM barrel family protein)
- GOX3 (Aldolase-type TIM barrel family protein)

GO term: photorespiration
A light-dependent catabolic process occurring concomitantly with photosynthesis in plants (especially C3 plants) whereby dioxygen (O2) is consumed and carbon dioxide (CO2) is evolved. The substrate is glycolate formed in large quantities in chloroplasts from 2-phosphoglycolate generated from ribulose 1,5-bisphosphate by the action of ribulose-bisphosphate carboxylase; the glycolate enters the peroxisomes where it is converted by glycolate oxidase to glyoxylate which undergoes transamination to glycine. This then passes into the mitochondria where it is decarboxylated forming one molecule of serine for every two molecules of glycine. This pathway also exists in photosynthetic bacteria.
Identifier: GO:0009853
Synonyms: photorespiratory pathway
Parent terms: is a metabolic compound salvage
Child terms with annotated genes: oxidative photosynthetic carbon pathway (6)
